gland morphogenesis (GO:0022612)
Rattus norvegicus, miEAA, GO Annotations indirect mature

microRNAs (4):
- rno-miR-1-3p
- rno-miR-15b-5p
- rno-miR-16-5p
- rno-miR-34a-5p
